random inactivation of X chromosome
Homo sapiens, Gene Ontology annotations

Compensating for the two-fold variation in X-chromosome:autosome ratios between sexes by a global inactivation of all, or most of, the genes on either the paternal or maternal X-chromosome in the XX sex.

Identifier: GO:0060816
Parent terms: is a dosage compensation by inactivation of X chromosome
Aspect: biological process
Evidence codes: IBA biological aspect of ancestor; IDA direct assay; IEA electronic annotation; IEP expression pattern; ISS sequence or structural similarity; TAS traceable author statement

Genes annotated directly (10):
- PCGF5 (polycomb group ring finger 5): involved in, ISS; IEA
- SPEN (spen family transcriptional repressor): involved in, IDA PMID:25843628; IEA
- LBR (lamin B receptor): involved in, IEA
- CDYL (chromodomain Y like): involved in, ISS; IEA
- RLIM (ring finger protein, LIM domain interacting): involved in, IDA PMID:19945382; IBA; IEA
- HNRNPK (heterogeneous nuclear ribonucleoprotein K): involved in, IDA PMID:25843628
- PCGF3 (polycomb group ring finger 3): involved in, ISS; IEA
- HDAC3 (histone deacetylase 3): involved in, IEA
- HNRNPU (heterogeneous nuclear ribonucleoprotein U): involved in, IDA PMID:25843628; IEA
- XIST (X inactive specific transcript): involved in, IDA PMID:25843628; TAS PMID:32482714; IEP PMID:9335338

Complexes and other annotated entities (1):
- X inactive specific transcript: involved in, TAS PMID:31048766
